# Multiple myeloma

Organism: Homo sapiens
Source: Orphanet rare diseases and associated genes

Multiple myeloma (MM) is a malignant tumor of plasma cell characterized by overproduction of abnormal plasma cells in the bone marrow and skeletal destruction. The clinical features are bone pain, renal impairment, immunodeficiency, anemia and presence of abnormal immunoglobulins (Ig).

Associated genes (1):
- CCND1 (cyclin D1): major susceptibility factor, PMID:23502783

Identifier: ORPHA:29073
Parent terms: is a Hematological disease associated with an acquired peripheral neuropathy; is a Plasma cell tumor
